# small molecule transport: absent (malate)

Organism: Saccharomyces cerevisiae S288C
Source: Saccharomyces Genome Database phenotype annotations

Genes whose perturbation gives this phenotype (1):
- CIT1 (citrate (Si)-synthase CIT1): null, classical genetics PMID:7961948

Parent terms: is a small molecule transport: absent
